congenital disorder of glycosylation type IIn
Rattus norvegicus, Rat Genome Database disease ontology annotations

A congenital disorder of glycosylation type II that has material basis in an autosomal recessive mutation of the SLC39A8 gene on chromosome 4q24.

Identifier: DOID:0070266
Synonyms: carbohydrate deficient glycoprotein syndrome type IIn; CDG2N; CDG IIn; CDGIIn; CDG syndrome type IIn; congenital disorder of glycosylation type 2N
Parent terms: is a congenital disorder of glycosylation type II; is a autosomal recessive disease
Evidence codes: ISO sequence orthology

Genes annotated directly (3):
- Elac2 (elaC ribonuclease Z 2): ISO from ClinVar PMID:28492532
- Scaf4 (SR-related CTD-associated factor 4): ISO from ClinVar PMID:25741868
- Slc39a8 (solute carrier family 39 member 8): ISO from OMIM; ISO from ClinVar PMID:25741868
